arx
Homo sapiens, Harmonizome dataset GeneRIF Biological Term Annotations

Set type: biological term
Association: gene-biological term associations from literature-supported statements describing functions of genes
Measurement: association by literature curation

Genes (7):
ARX, CDKL5, GCG, INHBA, KDM5C, RNF111, TUBA1A
